PLAGL1 (PLAG1 like zinc finger 1)
Homo sapiens, ChEA3 tissue library, pancreas

Content: genes co-expressed with the factor in samples of this tissue

Co-expressed genes (300):
PAX6 PDE8B SLC25A34 ACVR1C FAR2P2 RTN1 SMAD9 CHST9 MAFB HHATL CNTN4 MEIS2 HAPLN4 PLCXD3 CACNA2D2 PHYHIPL STXBP1 CIROZ TMEM196 SCG3 SLC16A12 ST8SIA3 PGR SNX29 EPB41L3
ISL1 RAB3C FFAR1 KIF5C B3GALT2 SESN1 VLDLR CACNA1D UBE2QL1 HS6ST3 AP3B2 SLC5A4 STMN2 MYT1 SLC7A8 RASGRF1 KCNK16 SNAP91 CD200 ANKH SYT7 OTOGL ESRRG CPNE4 VSTM2A
SEMA6D ETFDH ABCC8 SLC25A53 RCAN2 SYN1 GRIA4 GLP1R NRCAM PCSK2 TCERG1L RALGPS1 IQSEC3 LRRTM3 ENTPD3 SNAP25 GRIA2 UCN3 GLRA1 ELAVL4 RTL5 NOVA1 SLC4A10 MAPK10 CASR
PTPRN2 GNAO1 UBXN4 LINGO2 GALNT8 NEUROD1 SLC4A8 IL4 GNG4 DACH1 ERO1B SGCB CYP4V2 ELAPOR1 GLT8D2 VAMP2 FOXP2 AMACR VPS37A MTMR7 CSRNP3 CEP126 PBX3 SLC2A2 SEZ6
SMIM18 WSCD2 CELF3 GRIA3 TMOD2 G6PC2 RADX FAM222A MTUS2 BACE1 UNC79 HTR1F GAD2 MYO3A CHODL SLC16A9 NFASC SH3GL2 CCR8 DLG2 MOB1B GRM4 PARM1 CAMK2B NEURL1
CDH22 ZBED3 SCRT1 DPP6 QPCT KCNMA1 ZNF540 ENAM CALM1 SLC29A4 MXRA7 SLC6A4 TMEM108 SOBP PLPP5 FRRS1L C14orf132 TMEM179 ICA1L MAN1C1 CHN1 NEXMIF ROBO2 HOOK1 TMEM178B
SYT17 SCN3A NMNAT2 TMCC3 LDLRAP1 RASA4 HEPACAM2 APLP1 FGF12 TMEM63C A1CF CELF4 GRIK2 NCAM1 INA CDIP1 PAK3 CFC1 HADH TSHZ1 MICU3 SLC8A2 TSPAN7 FMN2 EDARADD
STXBP5 CACNB2 ENPP2 SLC30A8 SSTR1 VWDE UNC13A CDK5R1 USP41P ADCY1 DOCK3 ATOSA APC NLGN1 KIF13A EPM2AIP1 TMED6 OLFM2 CERKL RAB27A EML6 RUNX1T1 FRY CREB3L2 EDN3
GNG2 CNRIP1 SYBU GCK SCGN ERMN NOL4 GDAP1 CDK5R2 SMARCA2 HCFC2 JAKMIP2 DIP2C MTSS1 TRPM3 TCTA ABLIM1 PREPL MTERF4 PDX1 NAV1 GCH1 HAO1 PDE3B CRMP1
ADGRG2 LRRC4 SEPTIN3 SEMA5A SCG2 NRSN2 KIF5A SUSD4 MAN1A1 NKX2-2 ABCA5 PCDHA5 RORB CACNA1A MAPRE3 KLHL42 PPP3CB SGPP2 ANKRD65 KCNMB2 RGS9 KCNK3 MAP2 ANKRD23 DIRAS2
GPD1 KLHDC8A MAP6 STXBP5L FOXO1 SYT14 TRIM9 RGS7 PLCE1 ARMCX4 APH1B NAPB ADAMDEC1 DZIP3 SCN3B MYEF2 RGS17 GGA2 NYAP2 MAFA DUSP26 CD99 ARHGEF9 JAKMIP1 ST3GAL6
WDFY3 ARHGAP24 PRRT3 ABAT CPEB3 TCEAL3 TPD52 NPM2 C3orf80 INSM1 ETV1 RPS6KA6 ST18 RAP1GAP2 KCNK17 LIMCH1 PLCB4 GPR142 RGPD6 ZCCHC18 MAP3K15 ATP2A3 PTPRN RNF180 NAP1L5
